LHX2 (LIM homeobox 2)
Homo sapiens, ChEA3 tissue library, cervix

Content: genes co-expressed with the factor in samples of this tissue

Co-expressed genes (300):
PARD6A, TCF3, RNF208, GARIN5A, C1QL1, DNAAF5, WIPI2, KCNH5, FBXL14, ALDOA, RASGEF1C, UBQLN4, FLOT2, GDF1, POMGNT2, SAMD1, PRKCG, RP5-1022E24.6, MESP1, PPME1, PEMT, THAP11, PRDX2, ASF1B, EMD,
EIF2AK1, SRM, ELK1, GIT1, GNMT, EIF3B, SYDE1, UBL4A, MEN1, THAP4, UBL7, PKM, HOXC10, ZNF653, HSPBP1, TUBG1, NT5DC2, MRPL28, PIERCE1, FARSA, KIAA2013, ALDOC, MRPL37, RUVBL2, CDA,
BCKDK, KIAA0319, ZNF358, CSPG5, SAMD10, CITED1, PANX2, CTC-756D1.1, FBXL16, CERS1, FGFBP3, ITPKA, PLP2, ZNF865, AGPAT2, PPM1G, HSD17B1P1, ZNF768, AC112497.1, RNF187, FBP2, ENDOG, SERPINF2, APEX2, WBP1LP2,
TESC, NKAIN1, ZNF837, ZNF580, OSBP2, GPI, RPS5, IMPDH1, PCBD1, GYS1, RNASEH2A, IGLJCOR18, ECHS1, TEAD4, RP11-22B23.2, AC068134.10, HEY1, NAA10, NUP62, POLD2, RP11-565P22.6, CCDC86, KCNQ4, SH2B2, TTLL12,
RP4-657E11.10, BORCS8-MEF2B, SMKR1, LRRC61, SGTA, BMP6, ZNRF2P1, SPINDOC, CDPF1, CTD-2318O12.1, POLR2E, CTRL, PAGR1, SRMS, GAPDH, OTUD5, NFKBIL1, CPNE9, EEF2, ZNF672, BCL7B, PPP2R5D, NONO, RTF1, PITX2,
CTDNEP1, FECH, TMUB1, DHRS7C, HMG20B, PRKAR1B, C1orf226, MPP2, LRP5, CITED2, ZIC2, RTL8A, RPS3, PFN1, ARAF, SAC3D1, TMEM221, ANKRD34A, TBC1D3C, CDK16, RP11-229P13.27, RPL29, FOXO4, FKBP8, EVPLL,
RPRML, SBK3, FA2H, ZNF784, TMCC2, KLHDC3, PHB1, GEMIN8P4, PRELID1, PFKP, STK32C, PYCR1, PA2G4, FOXF2, UBA1, MAPKAPK3, PPAN-P2RY11, NDUFB11, B4GALT2, DKKL1, U2AF2, RNF5, F8A3, SCAMP3, CDC37,
FAM241B, LY6K, FBL, SLC19A1, HYAL3, CAPNS1, ZNF579, PPP6R1, SYS1-DBNDD2, NOL3, INTS15, NME2, TAB1, SIX2, RP11-26J3.4, NENF, ABHD14B, RAP1GAP, FAAHP1, GDI1, BCAT2, CA9, EBNA1BP2, ASB13, ZDHHC9,
FZD10, ANKRD24, DLX4, GNAS, WBP11, UBTF, CMTM1, TRAP1, FHL3, CDK5, NOB1, CARM1, SSRP1, NUDC, TTC9B, KCND1, NOC2L, GCHFR, ID3, RNF40, STOX1, TAF6, TYMS, DEPDC7, MRPL10,
RAVER1, RP11-5A19.5, BBLN, UBE2M, RPL18, RNF220, FN3KRP, RAB40C, PITPNA, PIGT, TMIE, COPS7A, CHERP, ZSWIM5, SETD1A, AGPAT1, AIFM1, PDXP, UBE2FP1, BTBD2, FTH1, ECE2, UBE2S, METTL13, VKORC1,
RHOD, PRDX5, CDR2L, CDC34, CRIP1, CCER2, PRSS21, TFE3, BABAM1, FOXC1, PRPF19, VEGFB, CCN5, COX5A, MGAT4B, GTF3A, CDKN1B, SLC25A23, IRAK1, SPR, SLC38A5, ATP5MF-PTCD1, MCRIP2P1, PCGF2, ALKBH5,
RBM10, HOXC13, ERI3, SSTR5, RP11-599J14.2, MED25, PTBP1, NR2F6, PDF, PARP1, TMEM81, ERAL1, ABCD1, KCNE5, PREB, THOP1, KLK1, RP11-572P18.1, GORASP1, RP11-545J16.1, RP11-113K21.3, ZNF581, SERPINB6, PLA2G12AP1, GBX2
